hsa-miR-539-3p
Homo sapiens, DIANA-TarBase v9

Targets supported by HITS-CLIP (1088):
A2M, AAGAB, AAK1, AARS2, ABCA1, ABCA2, ABCA9, ABHD2, ABI2, ABL1, ACACA, ACAD9, ACSL4, ACSL5, ACTL6B, ACVR1, ACVR1C, ADAMTS1, ADAMTS10, ADAMTS3, ADCY2, ADCY9, ADGRL2, ADGRL3, ADIPOR2,
ADSS1, AGAP1, AHCYL1, AK3, AKAP11, AKAP9, AKIRIN2, AMIGO2, AMPH, ANAPC2, ANAPC4, ANK3, ANKIB1, ANKRD12, ANKRD27, ANKRD50, ANO4, ANXA3, AP1G1, AP3M2, APC, APEX1, API5, APLF, APLP2,
APOLD1, APPBP2, AQP1, ARFGEF1, ARHGAP20, ARHGAP29, ARHGAP35, ARHGEF17, ARHGEF3, ARID1A, ARID4A, ARID5B, ARK2N, ARL14EP, ARL6IP5, ARL8B, ARMCX3, ARMCX5-GPRASP2, ARNT2, ARSK, ASAP2, ASH1L, ATF2, ATF6, ATG3,
ATG5, ATIC, ATL2, ATP2A2, ATP6V1A, ATP8A1, ATP9A, ATRIP, ATRN, ATRNL1, ATXN7, ATXN7L3, AUTS2, B4GALT6, BBS10, BBS2, BCAR1, BCL10, BCL2L1, BDP1, BIN1, BIRC6, BMAL1, BMERB1, BMI1,
BOD1, BRAF, BRD2, BSN, BTBD1, BTBD10, BTBD8, BTD, BTG1, BUB3, C2CD2L, C2CD5, C3orf70, C5orf24, C6orf62, C8orf44-SGK3, CAB39, CABIN1, CACNG3, CADM2, CADM4, CALCOCO1, CAMK2D, CAMK2G, CAMKV,
CAMTA1, CAND1, CAP2, CAPRIN1, CAPZB, CARMIL1, CASD1, CCNT2, CCT5, CCT7, CCZ1, CD2AP, CD63, CDC40, CDC42BPA, CDC50A, CDH7, CDH8, CDK10, CDK12, CDK5RAP3, CDKL3, CDKL5, CDV3, CDYL2,
CEBPZOS, CEP170, CEPT1, CES4A, CETN3, CHCHD10, CHD3, CHD6, CHGA, CHKA, CHPF, CHRDL1, CHRM3, CHTOP, CIDEA, CILK1, CINP, CIPC, CKAP5, CLASP2, CLK2, CLOCK, CLSTN2, CLSTN3, CLVS2,
CLYBL, CMIP, CMTM6, CNOT7, CNTN2, CNTNAP5, COL4A1, COLGALT2, COPA, COPG1, COQ5, CP, CPD, CPEB4, CPNE8, CPOX, CPSF3, CRB1, CREBRF, CRIM1, CRKL, CRNKL1, CRTAP, CSF3, CSGALNACT1,
CSMD1, CSMD3, CSNK1E, CSNK1G3, CSRNP3, CTC1, CTCF, CTDSPL2, CTNNA3, CTNNB1, CTNND1, CTNND2, CUL3, CUL5, CYFIP1, CYLD, DACH2, DAGLA, DAPK1, DBNL, DCAF1, DCAF5, DCTN5, DDB1, DDHD1,
DDHD2, DDX17, DDX21, DDX47, DENND1B, DENND5A, DENR, DERL2, DGKA, DGKI, DHX15, DHX29, DIP2B, DLG2, DMXL1, DMXL2, DNAH17, DNAJA1, DNAJB1, DNAJB2, DNAJC24, DNAJC6, DNAL1, DNASE1L1, DOCK3,
DPP10, DPY19L1, DPYSL2, DPYSL5, DRP2, DSE, DST, DSTN, DSTYK, DTD1, DTX3L, DUSP16, DYNC1H1, DYNC2H1, DYRK4, DZIP3, E2F6, ECHS1, EDC4, EDNRA, EEF1G, EFHC1, EFR3A, EGLN1, EID1,
EIF2S1, EIF3L, EIF3M, EIF4A1, EIF4G1, ELAVL2, ELF1, ELFN2, ELMO1, ELOVL5, EMC7, ENPP4, ENSG00000255330, ENSG00000255508, ENSG00000256646, ENSG00000257411, ENSG00000266086, ENSG00000267699, ENSG00000271741, ENSG00000274944, ENSG00000282034, ENSG00000284989, ENSG00000285130, ENSG00000285446, ENSG00000285901,
ENSG00000286098, ENSG00000286132, ENSG00000287856, ENSG00000288640, ENSG00000288725, ENSG00000289027, EP400, EPAS1, EPB41L3, EPDR1, EPHA5, EPS8, ERH, ETF1, ETS1, ETS2, EXD2, EXOC5, EZR, FAABTP, FAM120A, FAM149B1, FAM151B, FAM168A, FAM171B,
FAM199X, FASTKD5, FBXO11, FBXO21, FBXO30, FBXO34, FBXO38, FBXO40, FBXO48, FECH, FGD4, FGD6, FGF1, FGL2, FHL5, FLOT2, FMN2, FNBP1L, FOCAD, FOXP2, FRS2, FRYL, FSD1, FST, FSTL4,
FUBP1, FUT9, FZD3, GABARAPL1, GABBR2, GALK2, GARS1, GAS1, GATAD2B, GCLM, GDA, GDI1, GEMIN5, GET3, GET4, GFPT1, GGA1, GGA2, GGCX, GGNBP2, GHITM, GIT1, GLS, GLUL, GMNN,
GNB1, GNPAT, GNS, GOLGB1, GOLIM4, GPATCH8, GPD1L, GPI, GPR155, GPR85, GPRASP3, GRIA2, GRIA3, GRIA4, GRID1, GRIN2A, GSPT1, GTF2E1, GTF2I, GTF3C3, GZF1, HCFC2, HCK, HCN1, HDAC3,
HECW2, HERC1, HGS, HHIP, HIF1A, HIPK1, HIPK3, HK1, HMBOX1, HMGCLL1, HNRNPA2B1, HNRNPA3, HNRNPF, HNRNPH2, HNRNPH3, HOMEZ, HPCAL1, HPCAL4, HS3ST4, HS6ST3, HSPA4, HSPBP1, HSPH1, HUWE1, IBTK,
IFRD1, IGF2BP3, IL6ST, INPP4A, INTS10, INTS2, INTS3, INTU, IPO11, IQGAP1, IRF2BP2, ISOC2, ITCH, ITM2B, ITM2C, ITSN2, IVNS1ABP, JAG2, JAK2, JMY, KALRN, KAT6A, KATNBL1, KBTBD6, KBTBD7,
KCMF1, KCNA1, KCNA3, KCNAB3, KCNC2, KCNIP4, KCNJ8, KCNQ5, KCTD15, KCTD16, KDM2A, KDM3A, KDM4A, KDM7A, KHDC4, KIAA0408, KIAA1217, KIAA1549L, KIDINS220, KIF13A, KIF1C, KIF21B, KIF23, KIF2A, KIF3C,
KIF5C, KIFAP3, KIZ, KLC2, KLF10, KLF6, KLF9, KLHDC8B, KLHL11, KLHL13, KLHL18, KLHL2, KLHL24, KLHL3, KMT2A, KMT2C, KRT222, LAMC1, LANCL1, LARP6, LARS2, LASP1, LCOR, LEMD2, LEMD3,
LHFPL2, LIG4, LIN54, LMLN, LMNB1, LNPEP, LOC128125822, LONP1, LOXL2, LPGAT1, LPP, LRFN3, LRFN5, LRIG2, LRP1B, LRP6, LRP8, LRPPRC, LRRK1, LRRK2, LTA4H, LTBP4, LTN1, LYN, LYSMD3,
MACF1, MACROH2A1, MADD, MAFB, MAGEE1, MAGI1, MAGI2, MAP1B, MAP1LC3B, MAP1LC3B2, MAP2, MAP2K1, MAP2K3, MAP2K4, MAP3K1, MAP3K2, MAPKAPK2, MAPKBP1, MASTL, MBIP, MBNL1, MBOAT2, MBTD1, MBTPS1, MCM3AP,
MCM8, MCMBP, MCTP1, MCU, MDM2, MED13, MED13L, MED18, MEF2A, MEF2D, MEGF9, METAP2, MGAT5, MGMT, MICU2, MID1IP1, MIOS, MKLN1, MLST8, MOSPD2, MPRIP, MRE11, MRO, MRPL3, MRPS18A,
MSANTD4, MSH6, MSI2, MSMO1, MTCL1, MTF2, MTM1, MTMR6, MTOR, MTPN, MYCBP, MYCT1, MYEF2, MYH15, MYO18A, MYO1B, MYO6, MYO9A, MYOM2, MYRF, NAA15, NAA16, NAA25, NALCN, NAMPT,
NARF, NBEA, NBEAL1, NCOA1, NCOA4, NCOA7, NDUFB10, NDUFV1, NEB, NECAP1, NEO1, NETO1, NFASC, NFAT5, NFX1, NFXL1, NIBAN1, NIPA2, NIPBL, NLGN1, NMD3, NOCT, NOTCH2, NPAS2, NPAS3,
NPEPPS, NR1D2, NR3C1, NRAS, NRBP1, NRDC, NRF1, NRP2, NRXN1, NRXN3, NSD3, NT5DC2, NTAN1, NTM, NTNG1, NTRK2, NUDT21, NUDT9, NUP155, NUP98, NUS1, NXF1, NXPE3, NXT2, OBI1,
OGA, OGDHL, OLFM2, OPA1, OPCML, OSBPL8, OSTC, OTUD1, OXR1, PA2G4, PABPC1, PACS1, PACSIN2, PAFAH1B1, PAG1, PAK3, PALS1, PALS2, PAQR8, PARP14, PATL1, PC, PCDH18, PCF11, PCGF3,
PCGF5, PCLO, PCM1, PCYOX1, PDCD4, PDCD7, PDE10A, PDLIM1, PDS5B, PDZD2, PEX2, PGRMC1, PHC2, PHC3, PHF10, PHF3, PHF6, PHLPP2, PHTF2, PI4K2A, PIAS1, PIGK, PIK3R3, PINK1, PJA2,
PLA2G4A, PLCB1, PLCB4, PLEC, PLEKHA6, PLEKHG1, PLIN2, PLP2, PLPPR4, PLXDC2, POFUT2, POLDIP2, POLE, POU2F1, PPA1, PPFIA2, PPFIBP1, PPIG, PPP1R12A, PPP3CA, PPP3CB, PPP3R1, PPP4R3B, PPP6R1, PREPL,
PREX1, PREX2, PRKAR1A, PRKAR2B, PRKCA, PRKCD, PRKCE, PRKDC, PROX1, PRPF38B, PRRC2C, PRXL2A, PSD3, PSIP1, PSKH1, PSMA2, PSMA4, PSMB3, PSMC3, PSMD1, PSMD2, PTEN, PTPN11, PTPN3, PTPRD,
PTPRK, PTPRT, PUM2, PURB, PUS7, PXK, QSER1, RAB21, RAB3B, RAB3C, RAB3GAP1, RAB40B, RAB6A, RABGGTB, RAC1, RAN, RANBP2, RANGAP1, RAP2C, RASA2, RASAL2, RASSF3, RBM18, RBM26, RBMS1,
RCN2, RCOR1, RDH10, RDX, RECK, RELA, RELL1, RFC3, RGMA, RGS14, RGS17, RGS5, RHOA, RHOJ, RICTOR, RIMOC1, RMDN3, RNF135, RNF141, RNF19A, RNGTT, ROCK1, ROCK2, RPAP2, RPF1,
RPF2, RPL23A, RPS16, RPS24, RPS6KA5, RREB1, RSBN1, RSL24D1, RSPH3, RUFY3, RYR2, SAMD4A, SAMD9, SART3, SAV1, SBDS, SCAI, SCAMP1, SCAMP4, SCD, SCFD2, SCML1, SCN1B, SCN8A, SEC23IP,
SECISBP2L, SEMA6B, SENP3, SENP3-EIF4A1, SEPTIN2, SEPTIN3, SEPTIN7, SERTAD1, SESN1, SESN3, SESTD1, SETD1B, SETX, SEZ6L, SF3B1, SFXN3, SGK1, SGK3, SGMS1, SGTB, SH3GLB2, SH3PXD2A, SHANK2, SHC1, SHPRH,
SIK2, SIN3B, SIRPB1, SIRT1, SLBP, SLC12A2, SLC24A2, SLC25A36, SLC25A4, SLC25A5, SLC26A2, SLC38A1, SLC43A2, SLC4A10, SLC4A8, SLC6A15, SLC71A2, SLC7A2, SLC7A6OS, SLF1, SLIT1, SLITRK4, SLK, SLU7, SMAD4,
SMAP1, SMC2, SMC3, SMG1, SMG7, SMIM13, SMIM14, SORBS1, SORCS3, SORL1, SOX1, SOX7, SPG11, SPPL2B, SPRED2, SPRY2, SRCAP, SRGAP3, SRP54, SRP68, SRP9, SRPK2, SRSF1, SRSF2, SSH1,
SSR3, SSRP1, SSU72, SSX2IP, ST13, ST18, ST8SIA3, ST8SIA5, STARD7, STAT6, STC1, STK38, STMN2, STRAP, STRBP, STRN3, STRN4, STX2, STXBP1, STXBP5, SUGT1, SUPV3L1, SYNE1, SYNE2, SYNGR2,
TAC1, TAF13, TAOK1, TAPT1, TARDBP, TBC1D13, TBC1D15, TBCA, TBCB, TBCK, TBK1, TBR1, TCF12, TDRD7, TEAD1, TEF, TFAP2C, TFCP2, THBS1, THOC2, TIAL1, TIGAR, TIMM9, TJP1, TLCD4,
TLK1, TLR2, TLR7, TMED10, TMED2, TMED9, TMEFF2, TMEM106B, TMEM179B, TMEM185B, TMEM243, TMEM271, TMSB10, TMTC3, TMX1, TMX2-CTNND1, TNFAIP3, TNFSF15, TNKS, TOP3A, TOPBP1, TP53BP1, TP53INP2, TPP2, TPTEP2-CSNK1E,
TREX1, TRIB2, TRIM2, TRIM24, TRIM28, TRIM37, TRIM68, TRIM8, TRMT13, TRMT6, TSC2, TSLIG3A, TTC1, TTC17, TTC3, TTLL7, TUBB2A, TUBGCP3, TULP4, TWSG1, UACA, UAP1, UBA6, UBE2E1, UBE2K,
UBE2Q1, UBE2R2, UBE2V2, UBE3A, UCHL5, UGT8, UNC13B, UNC93B1, UPF1, UQCC1, UQCRC1, USP1, USP11, USP12, USP14, USP27X, USP34, USP45, VAMP7, VAPA, VAT1L, VDAC1, VKORC1L1, VPS13A, VPS13C,
VPS54, VPS8, VSNL1, VTA1, WAC, WASHC4, WDR1, WDR35, WDR47, WDR48, WDR89, WEE1, WNK1, XAB2, XIAP, XKR6, XPO7, XRCC5, YAF2, YES1, YOD1, YTHDC2, YWHAQ, ZBED4, ZBTB14,
ZBTB18, ZC3H14, ZC3H7A, ZC3H7B, ZC3HAV1L, ZDHHC17, ZDHHC21, ZEB2, ZFR, ZFY, ZMAT1, ZMYM2, ZMYM3, ZMYM4, ZMYM6, ZNF100, ZNF106, ZNF141, ZNF236, ZNF274, ZNF292, ZNF302, ZNF367, ZNF426, ZNF45,
ZNF451, ZNF462, ZNF507, ZNF609, ZNF616, ZNF626, ZNF654, ZNF770, ZNF84, ZNF844, ZRANB1, ZSWIM6, ZW10
